# Fanconi anemia complementation group D2

Organism: Xenopus laevis
Source: Alliance of Genome Resources disease annotations
Evidence codes: IEA electronic annotation

A Fanconi anemia that has material basis in compound heterozygous or homozygous mutation in the FANCD2 gene on chromosome 3p25.

Associated genes (1):
- fancd2.L (FA complementation group D2 L homeolog): implicated via orthology, IEA based on FANCD2 (Hsa)

Identifier: DOID:0111083
Synonyms: FA4; FACD; FAD2; FANCD; FANCD2; Fanconi anemia, complementation group D
Parent terms: is a autosomal recessive disease; is a Fanconi anemia
